PFOCR Pathway Figure Associations 2024
Organism: Homo sapiens
Source: Harmonizome
Sets of genes/proteins extracted from pathway figures in research publications using optical character recognition, updated for 2024

## PMC2559911__F7
Model for the function of SHC-1 in IIS and JNK signaling (Pathway Figure Optical Character Recognition, )
Genes: INS, PDK1, SHC1

## PMC2515871__F2
Roles of cis- and trans-Changes in the Regulatory Evolution of Genes in the Gluconeogenic Pathway in Yeast (Pathway Figure Optical Character Recognition, )
Genes: FBP1, MDH2, PCK1

## PMC2801624__F1
A home away from home: challenges and opportunities in engineering in vitro muscle satellite cell niches (Pathway Figure Optical Character Recognition, )
Genes: MYF5, NOTCH3, PAX7, VANGL2

## PMC140665__F8
Interaction between the Wnt/Beta-catenin and Wnt/Ca2+ pathways (Pathway Figure Optical Character Recognition, )
Genes: CTNNB1, FZD2, NLK, WNT1, WNT5A

## PMC2774076__F7
Current working model of the signaling pathway components (shaded areas) that are differentially regulated in C57 and CD-1 pup brain tissues and cultured NSCs under normoxic and hypoxic (Hx) conditions (Pathway Figure Optical Character Recognition, )
Genes: BDNF, CXCR4, HIF1A, MTOR, STAT3

## PMC10037657__F3
Long Noncoding RNA H19: A Novel Oncogene in Liver Cancer (Pathway Figure Optical Character Recognition, )
Genes: EZH2, MTOR

## PMC1487177__F7
AKT-1/PKB Signaling (Pathway Figure Optical Character Recognition, )
Genes: AKT1, AKT2, INSR, PDK1, PTEN

## PMC11312279__F9
Ceramide Ehux-C22 Targets the miR-199a-3p/mTOR Signaling Pathway to Regulate Melanosomal Autophagy in Mouse B16 Cells (Pathway Figure Optical Character Recognition, )
Genes: ATG5, MC1R, MTOR, ULK1

## PMC2637179__F2
Role of IRS-1 in insulin and IGF-1 signaling (Pathway Figure Optical Character Recognition, )
Genes: CUL7, GRB2, IGF1, IRS1, MTOR

## PMC11232665__F3
Mechanism of metformin in intervertebral disc degeneration (Pathway Figure Optical Character Recognition, )
Genes: CGAS, HMGB1, MSC, SNAP29

## PMC10137236__F1
TGFB signaling pathway (Pathway Figure Optical Character Recognition, )
Genes: SMAD2, SMAD3, SMAD4, SMAD7, TGFBR1

## PMC10945197__F3
Function and mechanism of exosomes derived from different cells as communication mediators in colorectal cancer metastasis (Pathway Figure Optical Character Recognition, )
Genes: CXCL12, CXCR3, CXCR4, NRP1, PTEN, RHOA

## PMC10993482__F6
Gal-3, Gal-4 and Gal-8 pathways to EMT in cancer (Pathway Figure Optical Character Recognition, )
Genes: CTNNB1, EGFR, IGF1R, PDK1, RUNX2

## PMC2890032__F2
Differential vulnerability of neurons in Huntington's disease: The role of cell type-specific features (Pathway Figure Optical Character Recognition, )
Genes: BDNF, GPI, MSN, TH

## PMC10244098__F2
N7-methylguanosine modification: from regulatory roles to therapeutic implications in cancer (Pathway Figure Optical Character Recognition, )
Genes: RNMT, TGS1, WDR4

## PMC10757071__F5
Significance of long non-coding RNAs in the pathogenesis, diagnosis and treatment of inflammatory bowel disease (Pathway Figure Optical Character Recognition, )
Genes: EZH2, LDHA, TGFB1, TLR4, TNFRSF1B

## PMC10933033__F4
Adaptor protein SLAP-2 regulates CSF1R-mediated differentiation and survival of macrophages (Pathway Figure Optical Character Recognition, )
Genes: CSF1R, GAB2, GRB2

## PMC11013731__F6
Sea Cucumber and Blueberry Extracts Suppress Inflammation and Reduce Acute Lung Injury through the Regulation of NFKB/MAPK/JNK Signaling Pathway in Lipopolysaccharide-Treated C57BL/6 Mice (Pathway Figure Optical Character Recognition, )
Genes: SEA, TLR4, UNK

## PMC1904229__F12
Schematic model of Zfra/WOX1 involvement in TNF signaling (Pathway Figure Optical Character Recognition, )
Genes: FADD, TRADD, TRAF2

## PMC2683291__F4
Mammalian target of rapamycin (mTOR) signalling cascade (Pathway Figure Optical Character Recognition, )
Genes: EIF4E, MTOR, RHEB, TSC2

## PMC10298151__F7
Diagram showing the mechanisms involved in D2R Beta-arrestin-dependent pathway-mediated ERK activation (Pathway Figure Optical Character Recognition, )
Genes: GRK2, MDM2, SRC

## PMC11048329__F2
Schematic presentation of current evidence on Cx32 association with EMT and the HCC chemotherapeutic resistance with oxaliplatin or doxorubicin (Pathway Figure Optical Character Recognition, )
Genes: CDH1, CTNNB1

## PMC1975829__F1
Viral infections: beneficial role of eosinophils (Pathway Figure Optical Character Recognition, )
Genes: EPX, ITGAM, TLR7

## PMC10706934__F1
Hypothetic signalling pathway triggered by FK506 (Pathway Figure Optical Character Recognition, )
Genes: BMP10, SMAD1, SMAD5

## PMC2397440__F8
Possible role of AICAR and compound C on the AMPK pathway and on glycolysis in CT-2A and astrocytes under low glucose conditions (Pathway Figure Optical Character Recognition, )
Genes: COMP, MTOR, TSC2

## PMC10459054__F4
Natural Products Treat Colorectal Cancer by Regulating miRNA (Pathway Figure Optical Character Recognition, )
Genes: HNRNPA1, MMP3, PTBP1

## PMC1779657__F2
Recent observations on the regulation of fetal metabolism by glucose (Pathway Figure Optical Character Recognition, )
Genes: AKT1, AKT2, EIF4E, RHEB, TSC1, TSC2

## PMC2128044__F12
Hierarchical representation of the JAK-STAT pathway with SOCS1 subsystem as a coordinator (Pathway Figure Optical Character Recognition, )
Genes: IFNG, SOCS1, STAT1

## PMC2586899__F4
The involvement of TNFAlpha-mediated signaling pathways in insulin resistance (Pathway Figure Optical Character Recognition, )
Genes: IRS1, MTOR, TSC1, TSC2

## PMC10911341__F9
Potential mechanisms of inhibiting Perk-ATF4-P21 pathway to enhance the efficacy of MPPAlpha-PDT (Pathway Figure Optical Character Recognition, )
Genes: ATF4, ATG5, EIF2A

